Disease: age related macular degeneration 5
Species: Mus musculus
Database: Alliance of Genome Resources disease annotations
Description: An age related macular degeneration onferred by heterozygous mutation in the ERCC6 gene on chromosome 10q11.
Identifier: DOID:0110028
Synonyms: ARMD5
Parent terms: is a age related macular degeneration
Evidence codes: IEA electronic annotation

Associated genes (1):
- Ercc6 (excision repair cross-complementing rodent repair deficiency, complementation group 6): implicated via orthology, IEA based on ERCC6 (Hsa)
